Organism: Candida tropicalis MYA-3404
Source: Gene Ontology annotations
Aspect: biological process
Evidence codes: IEA electronic annotation

Genes annotated directly (2):
- CTRG_00773 (uncharacterized protein): acts upstream of or within, IEA
- CTRG_01006 (uncharacterized protein): acts upstream of or within, IEA

Further genes annotated to more specific terms (3):
CTRG_05854, BIO2, CTRG_05853

GO term: biotin metabolic process
The chemical reactions and pathways involving biotin, cis-tetrahydro-2-oxothieno(3,4-d)imidazoline-4-valeric acid; the (+) enantiomer is very widely distributed in cells and serves as a carrier in a number of enzymatic beta-carboxylation reactions.
Identifier: GO:0006768
Synonyms: biotin metabolism; vitamin B7 metabolic process; vitamin B7 metabolism; vitamin H metabolic process; vitamin H metabolism
Parent terms: is a sulfur compound metabolic process; is a monocarboxylic acid metabolic process
Child terms with annotated genes: biotin biosynthetic process (3)
